Phenotype: Decreased CD4+ T cell ZAP-70 protein expression
Species: Homo sapiens
Database: Human Phenotype Ontology gene annotations
Description: Reduction in the level of ZAP-70 protein CD4-positive T cells.
Identifier: HP:6001096
Synonyms: Decreased T-cell ZAP-70 protein expression in CD4-positive T cells
Parent terms: is a Abnormal T cell morphology

Genes with this phenotype in their diseases (1):
- ZAP70 (zeta chain of T cell receptor associated protein kinase 70): combined immunodeficiency due to ZAP70 deficiency (OMIM:269840, 2/2)
